# PMC10067391-CAS-114-1541-s003.xlsx-Down-regulation-Gene Name

Organism: Homo sapiens
Source: Enrichr library Rummagene signatures
Set type: gene sets mined from supplementary tables of open-access papers
Resource: https://rummagene.com/

Labelled down (1611):
AAK1, AASS, ABCA1, ABCA12, ABCA5, ABHD14B, ABHD16A, ABHD3, ABHD4, ABI1, ABITRAM, ABRAXAS1, ABTB1, ABTB2, ACAA1, ACACB, ACAD10, ACAP2, ACAT2, ACBD7, ACCS, ACKR3, ACO2, ACP3, ACP5,
ACSS1, ACSS2, ACTG1, ACTL10, ACTR6, ACYP2, ADAD2, ADAMTS13, ADD3, ADGRA2, ADGRG1, ADHFE1, ADI1, ADM, ADPRHL1, ADPRM, AFTPH, AGAP2, AGBL5, AGGF1, AHCY, AHR, AIFM3, AIG1, AIP,
AK9, AKAP9, AKNA, AKT1S1, ALCAM, ALDH1L1, ALDH3A1, ALDH3B1, ALDH3B2, ALDH4A1, ALDH5A1, ALDH6A1, ALDH7A1, ALDOA, ALDOC, ALOX15, ALPK1, AMOTL2, AMZ2, ANGPT4, ANKMY1, ANKMY2, ANKRA2, ANKRD10, ANKRD12,
ANKRD65, ANO3, ANXA4, ANXA9, AOPEP, AP1S2, AP2M1, AP5Z1, APLP1, APOBEC3B, APOBEC3D, APOBEC3F, APOBEC3G, APOBEC3H, APOL6, APP, APPL2, AQP3, ARAP1, ARHGAP12, ARHGAP33, ARHGEF16, ARHGEF3, ARHGEF37, ARHGEF6,
ARHGEF9, ARL8B, ARRB2, ARVCF, ASAH1, ASB3, ASB9, ASCC1, ATF2, ATF3, ATF6B, ATF7IP2, ATG2A, ATG4D, ATOSA, ATP1A3, ATP2A3, ATP5F1A, ATP5F1B, ATP5MF, ATP5PF, ATP6V0A1, ATP6V0E2, ATP6V1C2, ATP6V1F,
ATP6V1H, ATRN, ATXN1, ATXN3, ATXN7L3B, AUH, AZI2, B2M, BAG1, BAIAP2, BAZ2B, BBC3, BBIP1, BBS10, BBS12, BCAM, BCDIN3D, BCKDHA, BCKDHB, BCL2L11, BCL2L13, BCLAF3, BDH1, BEST1, BGN,
BIN1, BLCAP, BLNK, BLOC1S3, BLOC1S4, BMF, BNIP3L, BRK1, BSN, BTBD2, BTG1, BTG2, C1R, C5, C5AR1, CA5B, CABP4, CACFD1, CACNB1, CACUL1, CADPS2, CALCOCO1, CALCOCO2, CALML5, CAMK2B,
CAMK2D, CAMK2G, CAMLG, CAMSAP3, CANX, CAPN7, CARF, CASD1, CASP4, CASP5, CASP8, CASP9, CASTOR2, CASTOR3P, CASZ1, CAT, CBFA2T2, CBLB, CBR3, CBX4, CCDC169-SOHLH2, CCDC174, CCDC28A, CCDC71, CCDC80,
CCN5, CCNB1IP1, CCNDBP1, CCNG2, CCNI, CCNJL, CD74, CD99L2, CDC42SE2, CDH18, CDH8, CDK13, CDK19, CDK5R2, CDKL2, CDKN1B, CDKN2D, CEBPA, CEBPZOS, CEL, CELSR3, CEP131, CEP20, CEP57, CEP63,
CEP70, CEP95, CERS4, CES2, CFAP36, CFAP410, CFAP68, CFB, CFH, CGGBP1, CHAC1, CHADL, CHD2, CHMP1B, CHMP3, CHMP4C, CHP1, CIITA, CITED2, CKMT1A, CKMT1B, CLCA2, CLCN3, CLDN23, CLDN3,
CLIC3, CLN3, CLU, CMBL, CMKLR2, CMTM6, CNGB1, CNGB3, CNKSR3, CNNM2, CNOT10, COBLL1, COG3, COG6, COL16A1, COPS7A, COPZ2, COQ10A, COQ5, COQ7, COQ8B, CORO1A, CORO2A, CPEB3, CPPED1,
CRAT, CRBN, CREB3L4, CREBL2, CREBRF, CREG1, CRIP2, CROCC, CRTAP, CRTC1, CSF1, CSNK2A2, CSRNP2, CTDSP1, CTDSP2, CTDSPL, CTH, CTSD, CTSO, CTSS, CUL7, CUX1, CX3CL1, CXCL1, CXCL10,
CXCL11, CXCL2, CXCL3, CXXC5, CYB561A3, CYB561D2, CYB5D2, CYBRD1, CYFIP2, CYP11A1, CYP1A1, CYP1B1, CYP26A1, CYP2U1, CYP4B1, CYP4F11, CYP4F12, CYP4F2, CYP4V2, CYP51A1, CYRIA, CYTH2, DALRD3, DAPK2, DARS1,
DAZAP2, DBI, DBP, DBT, DCAF11, DCAKD, DCTN4, DCXR, DDB2, DDIT3, DDIT4, DDX59, DDX60, DECR1, DEF6, DELE1, DENND1C, DENND2D, DGCR6, DGCR6L, DGLUCY, DHCR7, DHFR, DHFR2, DHRS3,
DHRS4, DHRS4L1, DHRS4L2, DHX40, DHX58, DIPK1B, DISC1, DLG3, DLK2, DMAC1, DMPK, DMTN, DNAAF9, DNAJB5, DNAJC18, DNAJC22, DNAJC30, DNAL4, DOC2A, DOK4, DOP1B, DPF2, DPYD, DPYSL2, DSG3,
DTWD2, DTX4, DUOX1, DUOXA1, DUS4L, DUSP28, DUSP9, DVL2, DYM, DYNC2H1, DYNLT2B, DYRK4, DZIP3, EAPP, EBAG9, ECM2, EDA2R, EEF2, EEIG1, EFNA1, EGR1, EHF, EHHADH, EIF2D, EIF3A,
EIF3C, EIF3CL, EIF3F, EIF3H, EIF4A2, EIF4B, ELF3, ELMOD2, ELP4, ENDOV, ENO2, ENTPD8, EPC1, EPC2, EPHA10, EPHB2, EPHB3, EPHB4, EPHX1, EPHX2, EPM2A, EPOR, EPS8, ERBB2, ERBB3,
ERCC5, ERG28, ERMAP, ERMARD, ESPN, ESRP1, ESYT3, ETFRF1, ETHE1, ETS2, EVI2B, EXOC3L4, EYA2, FA2H, FAAH, FADS1, FADS2, FAM110C, FAM117A, FAM13B, FAM161B, FAM221A, FAM228B, FANCE, FANCF,
FBLN1, FBXL12, FBXL16, FBXL17, FBXL20, FBXO16, FBXO25, FBXO32, FBXO46, FBXO7, FBXO8, FBXW4, FDFT1, FGD3, FGFR2, FGFR3, FGGY, FHIT, FIBIN, FICD, FIZ1, FLCN, FLOT1, FLVCR2, FNBP1L,
FNIP1, FNTA, FOLR1, FOXN1, FOXO4, FOXO6, FRAT1, FRMD3, FRMPD2, FRMPD2B, FUZ, FXR1, FXYD3, FYB1, FYRD1, FZD2, FZD5, GAA, GADD45G, GALM, GAPDH, GAREM1, GARIN5A, GAS2L2, GATAD1,
GATM, GBA1, GCC1, GCH1, GGPS1, GGT6, GHDC, GJD3, GKAP1, GLB1, GLS2, GLTP, GNAI2, GNAO1, GNS, GOLGA4, GOLGA5, GOLGB1, GOLM2, GOLPH3L, GPD1L, GPNMB, GPR173, GPR75-ASB3, GPRC5C,
GRAMD1A, GRAMD1C, GRAMD2A, GRAMD2B, GRAMD4, GRB7, GREB1, GRIPAP1, GRN, GRPEL2, GSPT2, GSR, GSTK1, GSTP1, GSTZ1, GTF2H1, GTF2IRD1, GTF2IRD2, GTF2IRD2B, GTF3A, GTSF1, GULP1, GZF1, H1-0, H1-10,
H1-2, H2AC18, H2AC19, H2AC25, H2AC4, H2AC8, H2AZ2, H2BC13, H2BC5, H3C13, H3C14, H3C15, H3C2, H4C1, H4C11, H4C12, H4C13, H4C14, H4C15, H4C16, H4C2, H4C3, H4C4, H4C5, H4C6,
H4C8, H4C9, HACL1, HADHA, HAP1, HBP1, HCAR2, HCAR3, HCN2, HDAC1, HDAC11, HDAC5, HDAC6, HDAC9, HDHD2, HECA, HELZ2, HERPUD1, HERPUD2, HES1, HES6, HEXA, HEXD, HEXIM1, HEXIM2,
HEY1, HFE, HIGD2A, HIGD2B, HILPDA, HINFP, HINT3, HLA-DMA, HLA-DRA, HMGB2, HMGCL, HMGCR, HMGN1, HMGN2, HNRNPA1, HNRNPA1L2, HNRNPA1L3, HNRNPLL, HOGA1, HOMEZ, HOOK2, HPGD, HPS1, HRG, HRK,
HS1BP3, HSD17B12, HSD17B7, HSPB1, HYAL3, ICOSLG, ID1, IDH2, IDH3B, IER5L, IFI30, IFIH1, IFIT2, IFIT3, IFITM2, IFITM3, IFNGR1, IFT140, IFT22, IFT27, IFT38, IFT74, IGFBP4, IKBKB, IKZF2,
IL10RB, IL17RE, IL1RN, ILDR1, IMPDH2, INAVA, ING3, ING4, INHBE, INKA1, INKA2, INPP5D, INPP5K, INPPL1, INSIG1, INSR, INTS3, INVS, IP6K2, IP6K3, IRAG2, IRAK4, IRF1, IRF2, IRF2BPL,
IRF5, IRF9, IRS2, ITIH4, ITM2B, JDP2, JMY, JUNB, JUP, KANSL3, KAT6B, KATNA1, KCTD11, KCTD18, KCTD7, KDELR3, KDM4A, KDM4B, KDM4C, KHNYN, KIAA1143, KIF13B, KIF26A, KIF3B, KIZ,
KLC4, KLF15, KLF3, KLF4, KLF9, KLHDC2, KLHDC7A, KLHL2, KLHL24, KLHL30, KLHL35, KLHL9, KLK9, KNDC1, KPTN, KRCC1, KRT19, KRT222, KRT5, KYAT3, KYNU, LACTB2, LANCL2, LARP7, LBHD1,
LDLRAD1, LETMD1, LGALS3BP, LIAS, LIMCH1, LIPA, LIPE, LIPG, LITAF, LMAN1, LMBR1L, LMBRD1, LMO2, LMO4, LMTK3, LMX1B, LNX1, LPIN1, LRCH4, LRFN3, LRIF1, LRIG1, LRIG2, LRP1, LRPPRC,
LRRC23, LRRC26, LRRC27, LRRC37A, LRRC37A2, LRRC37A3, LRRC37B, LRRC45, LRRC8D, LRTOMT, LSM3, LSP1, LSS, LTA4H, LURAP1L, LXN, LY6D, LY6E, LYNX1, LYNX1-SLURP2, LYPD3, LYPD5, LYRM2, LYSMD3, LYST,
LZTFL1, LZTS2, MAB21L4, MAF, MAGEB1, MAGEB2, MAGEB4, MAN2B2, MANBA, MAP2K5, MAP2K6, MAP3K12, MAP7D2, MAP9, MAPK8IP1, MARCKS, MARF1, MARK4, MAT2B, MAU2, MAVS, MB, MBD6, MBNL2, MBTD1,
MCC, MCCC1, MCOLN3, MCTP2, MDGA1, MDK, MDM2, MEF2D, MEGF6, MEIS1, MEIS3, MEIS3P1, MEIS3P2, MERTK, METRNL, METTL18, MEX3C, MFF, MFSD11, MGST2, MIA3, MICALL2, MIER3, MIMS2, MINDY1,
MKNK2, MKRN1, MKRN2OS, MKRN4P, MLH1, MLLT3, MLPH, MMAB, MME, MMP1, MMP13, MMP15, MMP28, MNT, MOAP1, MORN4, MOSPD2, MPC1, MPI, MPP2, MPZL2, MRPL10, MRPL45, MRPS33, MSMO1,
MSRB1, MTFR1L, MTHFR, MTIF2, MTIF3, MTMR14, MTMR4, MUC1, MUC20, MVB12B, MVK, MX1, MX2, MXD3, MXD4, MXI1, MYCL, MYCLP1, MYSM1, N4BP2, NADSYN1, NAIF1, NARF, NATD1, NBAS,
NBR1, NCKAP5L, NCOA3, NCOA7, NDUFA10, NEBL, NECAB3, NECTIN4, NEK8, NEU1, NEURL1B, NFAM1, NFATC4, NFE2L2, NFIL3, NFKBIL1, NFKBIZ, NFYC, NGLY1, NHERF1, NHSL3, NINJ1, NIPAL2, NISCH, NKAPD1,
NKIRAS2, NLRC5, NMI, NMNAT3, NMRK1, NMU, NOA1, NOL4L, NONO, NOTCH3, NPB, NPC1, NPC2, NPEPL1, NPRL2, NR1D2, NR1H3, NR3C2, NRIP1, NSDHL, NUB1, NUDT12, NUDT16L1, NUDT18, NUDT4,
NUPR1, NUTM2A, NUTM2B, NUTM2D, NUTM2E, NUTM2F, NUTM2G, NWD1, OAF, OASL, OBSCN, OBSL1, OCIAD1, OLR1, OMA1, OOEP, OR2A4, OR2A7, ORAI3, ORC4, OSBPL7, OSER1, OSGIN2, OSTF1, OTUD1,
OVGP1, OXA1L, OXNAD1, P2RX4, P2RX6, P2RY6, P4HTM, PABIR1, PABPC1, PABPC3, PABPC4, PADI2, PAIP2B, PAN2, PAPLN, PARD6B, PARP10, PARP11, PARP16, PARP3, PARVA, PATZ1, PAX6, PBX1, PBXIP1,
PCBP2, PCCB, PCDH10, PCED1A, PCIF1, PCLAF, PCLO, PCM1, PCMTD1, PCMTD2, PCSK9, PCYT1B, PCYT2, PDCD4, PDE4D, PDE5A, PDIK1L, PDK2, PDP1, PEBP1, PEG10, PELI1, PELI2, PEPD, PEX1,
PEX11G, PEX13, PGAP3, PGD, PGPEP1, PHF2, PHF20, PHF21A, PHF7, PHLDB3, PHYHIP, PI4K2A, PIGO, PIGV, PIK3C2G, PIK3IP1, PIK3R3, PIP5KL1, PITPNM3, PJA2, PLA2G6, PLCB1, PLCD1, PLD1, PLEKHB1,
PLEKHF2, PLEKHG1, PLEKHH3, PLEKHO2, PLPP3, PLSCR1, PLTP, PLXNB3, PMPCB, PNRC1, PNRC2, PODXL, POLI, POLL, POLR1D, POLR2M, PPARA, PPARGC1A, PPCS, PPFIBP2, PPIL3, PPM1H, PPP1CB, PPP1CC, PPP1R13B,
PPP1R3D, PPP1R7, PPP2R5A, PPP4R4, PRDX2, PRICKLE1, PRIMPOL, PRKAB1, PRKCD, PROS1, PRPH, PRR15, PRR15L, PRX, PSD, PSPH, PSTK, PTCH1, PTEN, PTER, PTGES, PTPN2, PTPN6, PTPRA, PUS10,
PYCARD, PYM1, R3HDM2, RAB11FIP4, RAB17, RAB26, RAB2B, RAB3D, RAB3IP, RAB40A, RAB40AL, RAB40B, RAB40C, RAB5A, RAB5B, RABGGTA, RABL3, RAD50, RALGAPA2, RALGPS1, RAP1GAP, RAPGEFL1, RARB, RARG, RASA3,
RASSF5, RASSF6, RB1CC1, RBBP8NL, RBM15B, RBM38, RBM43, RBM47, RBM5, RBM7, RCBTB1, RCBTB2, RCOR2, RCSD1, RDH12, RDH14, REEP6, REPIN1, REPS1, REPS2, RETREG1, RETREG2, RETREG3, RETSAT, RFX5,
RFXAP, RGL2, RGS12, RGS3, RHBDD1, RHOA, RILP, RILPL2, RIMKLA, RIMOC1, RIN1, RINL, RIOK3, RIPK2, RIPK4, RIPOR3, RMDN1, RMND1, RMP64, RNASE4, RNASET2, RND1, RND3, RNF103-CHMP3, RNF113A,
RNF123, RNF13, RNF130, RNF144B, RNF146, RNF170, RNF19A, RNF19B, RNF20, RNF214, RNF6, RNFT1, RNPC3, RORA, RPL29, RPN2, RPP25L, RPRD1A, RPS27L, RPS4X, RPS6KA2, RRM2B, RSF1, RSPH3, RTN4R,
RTN4RL1, RTN4RL2, RUNDC3A, RWDD2A, RWDD2B, RWDD3, RXRA, RYBP, S100A8, S100A9, SAA1, SAA2, SAMD11, SAP30, SAP30L, SAPCD2, SARM1, SAYSD1, SC5D, SCAMP5, SCARF1, SCD, SCN4B, SCN8A, SCNN1G,
SDHAF4, SDSL, SEC16B, SEMA3D, SEMA3F, SEMA4A, SEMA4D, SEMA5B, SENP7, SEPSECS, SERINC3, SERINC5, SERPINB13, SERPINF1, SERPINF2, SERTAD3, SESN2, SETD4, SETDB1, SETDB2, SEZ6L2, SFT2D3, SGPL1, SH2D3C, SH3BGR,
SH3BGRL, SH3BP2, SH3BP5, SH3GLB1, SH3RF2, SHISA5, SIAE, SIAH1, SIM2, SIPA1L2, SIRPA, SIRT2, SIRT5, SIX5, SKAP2, SLAMF7, SLC11A1, SLC11A2, SLC1A4, SLC22A15, SLC24A1, SLC25A1, SLC25A29, SLC25A42, SLC26A6,
SLC27A1, SLC27A2, SLC27A3, SLC29A2, SLC29A3, SLC2A1, SLC2A4, SLC2A6, SLC35A3, SLC35A5, SLC35B3, SLC35E2A, SLC35E2B, SLC35E3, SLC37A1, SLC37A2, SLC39A11, SLC41A3, SLC43A1, SLC43A2, SLC45A4, SLC47A1, SLC47A2, SLC49A4, SLC4A8,
SLC66A3, SLC67A1, SLFN5, SLITRK6, SLU7, SMAD2, SMARCE1, SMIM10, SMIM10L1, SMIM10L2A, SMIM10L2B, SMIM14, SMIM19, SMIM26, SMPD1, SNAI3, SNAPC2, SNN, SNPH, SNTA1, SNX2, SNX21, SNX5, SOHLH2, SOWAHB,
SOX6, SPACDR, SPAG4, SPAST, SPATA20, SPECC1, SPINK5, SPP1, SPPL3, SPTLC1, SPTLC3, SREBF2, SRGAP3, SRSF8, SSBP2, SSBP3, SSH3, ST6GALNAC2, STARD4, STAT2, STEAP3, STING1, STK24, STK32A, STOX2,
STRA6, STT3B, STX19, STX3, STXBP1, STXBP3, SUCLG2, SULT1A1, SULT1A2, SULT1A3, SULT1A4, SUMF1, SUN2, SUPT3H, SUSD2, SYDE2, SYNPO, SYT7, SYT8, SYTL5, TACSTD2, TADA3, TAF7, TAP1, TAPBP,
TAPBPL, TAX1BP1, TBC1D15, TBC1D16, TBC1D17, TBC1D9, TBCE, TBKBP1, TCAIM, TCEAL8, TCF7, TCP11L2, TCTA, TCTN1, TDRKH, TECR, TEF, TESK1, TESK2, TEX264, TFDP2, TFEB, TG, TGFBI, TGIF1,
THEMIS2, THG1L, THNSL2, THUMPD3, TINCR, TINF2, TJP3, TKT, TLCD5, TLK2, TLL2, TLN2, TLR3, TM4SF19, TM7SF2, TMBIM6, TMC6, TMC7, TMCO4, TMEM106B, TMEM116, TMEM135, TMEM143, TMEM144, TMEM167B,
TMEM184A, TMEM191B, TMEM191C, TMEM192, TMEM260, TMEM268, TMEM45A, TMEM53, TMEM60, TMEM63B, TMEM63C, TMEM80, TMEM86A, TMEM87B, TMEM94, TMLHE, TMOD2, TMPRSS13, TMPRSS4, TMSB4X, TNFRSF14, TNFSF10, TNFSF12, TNFSF12-TNFSF13, TNFSF13,
TNFSF15, TNNI2, TNNT3, TNRC6C, TNS1, TOMM20, TOMT, TOP1MT, TP53, TP53I11, TP53INP1, TP53INP2, TPM1, TPP1, TPST2, TRAFD1, TRANK1, TRAPPC2, TRAPPC6A, TRAPPC6B, TRIM2, TRIM21, TRIM31, TRIM66, TRIM8,
TRIQK, TRMT10B, TRMT9B, TRPT1, TRPV6, TSC22D3, TSEN34, TSG101, TSLIG3C, TSPAN33, TSSK6, TTC17, TTC39C, TTC9C, TTLL1, TUBB3, TUFT1, TXNL1, TXNL4B, TYSND1, UAP1L1, UBA7, UBAC1, UBALD2, UBE2H,
UBE2I, UBE2L6, UBOX5, UBXN2B, UBXN8, UFC1, UFL1, UFSP2, ULBP1, ULBP2, ULBP3, ULK1, UNC13A, UNC5B, USF2, USO1, USP19, USP40, USP8, UTP14A, UTP14C, VAMP5, VASH1, VAV3, VGLL1,
VGLL4, VIP, VIPR1, VMAC, VPS11, VPS16, VPS37C, VPS37D, VPS39, VPS50, VSIR, VWA5A, WARS2, WASF1, WASHC2A, WASHC2C, WASHC3, WASL, WBP2, WDR19, WDR54, WDR5B, WDR91, WDSUB1, WNT10A,
XAF1, XPC, XRRA1, YPEL2, YPEL3, ZBTB10, ZBTB22, ZBTB26, ZBTB42, ZBTB47, ZBTB5, ZC3H12A, ZC3H8, ZCCHC7, ZCWPW1, ZDHHC13, ZER1, ZFP14, ZFP62, ZFP64, ZFP90, ZFTRAF1, ZFYVE1, ZMIZ2, ZMYM5,
ZNF117, ZNF12, ZNF124, ZNF136, ZNF160, ZNF189, ZNF205, ZNF219, ZNF266, ZNF268, ZNF276, ZNF277, ZNF280D, ZNF292, ZNF3, ZNF319, ZNF322, ZNF347, ZNF362, ZNF383, ZNF385A, ZNF397, ZNF414, ZNF436, ZNF446,
ZNF484, ZNF490, ZNF524, ZNF557, ZNF558, ZNF561, ZNF562, ZNF579, ZNF580, ZNF595, ZNF606, ZNF641, ZNF655, ZNF665, ZNF670, ZNF708, ZNF709, ZNF716, ZNF718, ZNF726, ZNF728, ZNF732, ZNF76, ZNF771, ZNF780A,
ZNF780B, ZNF784, ZNF821, ZNF880, ZNF90, ZNRF2, ZP3, ZRANB1, ZRANB3, ZSCAN29, ZSWIM5

Study: PMC10067391
